# maintenance of blood-brain barrier

Organism: Danio rerio
Source: ZFIN single-gene phenotypes, by affected structure or process
Aspect: biological process

Maintaining the structure and function of the blood-brain barrier, thus ensuring specific regulated transport of substances (e.g. macromolecules, small molecules, ions) into the brain, and out of the brain into the blood circulation.

Genes whose perturbation gives this phenotype (3):
- slc2a3a (solute carrier family 2 member 3a): (disrupted) WT + MO1-slc2a3a ZDB-PUB-110110-4
- notch3 (notch receptor 3): (disrupted) notch3<fh332/fh332> ZDB-PUB-140127-7
- mfsd2aa (MFSD2 lysolipid transporter A, lysophospholipid a): (disrupted) mfsd2aa<hm37/hm37>; s896Tg ZDB-PUB-190821-6; (disrupted) mfsd2aa<hm37/hm37> ZDB-PUB-190821-6

Further genes annotated to more specific terms (1):
- wt1a (WT1 transcription factor a)

Identifier: GO:0035633
Synonyms: maintenance of BBB; maintenance of blood/brain barrier
Parent terms: is a tissue homeostasis
Child terms with annotated genes: regulation of blood-brain barrier permeability (2)
